extrinsic component of omegasome membrane (GO:0097629)
Mus musculus, miEAA, GO Annotations indirect mature

microRNAs (13):
- mmu-miR-132-3p
- mmu-miR-149-5p
- mmu-miR-15a-5p
- mmu-miR-17-5p
- mmu-miR-212-3p
- mmu-miR-26a-5p
- mmu-miR-297a-5p
- mmu-miR-3058-5p
- mmu-miR-3064-3p
- mmu-miR-324-3p
- mmu-miR-665-3p
- mmu-miR-693-5p
- mmu-miR-7b-5p
